# nemaline myopathy 8

Organism: Mus musculus
Source: Alliance of Genome Resources disease annotations
Evidence codes: IEA electronic annotation; TAS traceable author statement

A nemaline myopathy characterized by fetal akinesia or hypokinesia, followed by contractures, fractures, respiratory failure, and swallowing difficulties apparent at birth that has material basis in homozygous or compound heterozygous mutation in the KLHL40 gene on chromosome 3p22.

Associated genes (1):
- Klhl40 (kelch-like 40): implicated via orthology, IEA based on KLHL40 (Hsa) | implicated, TAS (Klhl40<tm1(KOMP)Vlcg>) PMID:24960163

Identifier: DOID:0110930
Synonyms: NEM8; nemaline myopathy 8, autosomal recessive
Parent terms: is a autosomal recessive disease; is a nemaline myopathy
